Organism: Homo sapiens
Source: Harmonizome dataset COSMIC Cell Line Gene Mutation Profiles
Set type: cell line
Association: gene-cell line associations by mutation of gene in cell line
Measurement: gene mutation by data aggregation

Genes (1134):
LEPR, DNAJB4, MYLK, PCDHGB1, POLD2, SIGLEC10, ZNF804A, OR5I1, TLR1, PCDHB15, POTEI, RBP3, GHR, SLCO1B3, NR2F1, TEPSIN, MYRIP, ESAM, TVP23A, CD3G, SPINK2, OR5F1, OR5B12, GINS3, CDC25C,
SH3PXD2B, HK1, FLG, OR2T4, OR2J3, CHD8, EPB41L4B, PDGFRB, MYO15A, CIMIP2A, ASPH, APC, DUOX2, KIAA0825, DSE, ZXDB, CACNA1F, SYCE2, ACSM2A, TPPP, ABCF3, GLRA3, INO80, SLC15A5, RLN2,
SMYD3, TNN, BCAS3, FDXR, FAT1, CAPN6, LRRC53, TET2, SPINK5, WDR19, ZRSR2P1, OSR2, SORL1, KLK13, AADACL4, CYP4Z1, H1-6, TAF1L, OR4M1, ZNF329, SREBF2, TSHZ1, ANTXR1, SEC62, CDX4,
ZNF701, DNAJC11, THEMIS, CYTH3, PI4K2B, CEACAM7, SEZ6L, OR4K17, SLFN5, TLR7, ZNF169, ZNF536, TBPL2, ZNF804B, ZBED2, GOLGA8IP, PCDHA9, DKK4, PEG10, TRIT1, AARS2, GIMAP5, CD1A, CAMSAP1, ATP6V1D,
PCDHA2, PCDHGA8, LPA, UGT2A1, CDH23, QKI, RNF17, BTNL9, AQP4, ADAM19, BTF3, CCNT1, CHL1, CAB39L, ZNF284, MAMLD1, SLC27A5, USP29, LAMA2, ZMAT1, OR6B2, C3, SDK1, DLX5, NUP107,
KIF26B, OR2T8, LRRC3C, USP26, KLF4, R3HDM1, NOD2, ERICH6B, STAB1, AIPL1, MFN1, ASB6, DBH, ITIH5, OR9Q2, TG, ZNF268, ZDHHC5, MGAM, AASS, ANKRD36C, OR2L13, XPOT, CNTNAP2, BARD1,
CPAMD8, ZMYM3, CTCFL, PTPRO, TFPT, ENTHD1, HDAC6, NRF1, FAM135B, SCN11A, PHB2, CHRND, NME8, ECT2L, ZNF878, SLC7A8, ABCB5, PTPN13, OR52A4P, SDK2, NPY4R, RUNX1T1, OVOL1, IDO2, SLC13A1,
ADH1A, SLC8B1, KIF5C, SPAG5, LRP4, SH3BP1, MAGEA4, NOLC1, EFHC2, LRRC4B, WDR89, CYP3A5, COL4A6, LRRC7, FCRL1, RBMXL2, OBSCN, INSYN2B, POTEF, SEPTIN14, TIMCC, OR5P2, PDGFRA, AGMO, LTBP2,
MINDY2, CD96, FOXG1, COL15A1, IL12RB1, CYP2C18, PHKA2, KCNQ1, IL1RAPL2, TNS3, OGDH, PCLO, FMO2, RPA4, FGD1, LGI2, ZMYM1, CD86, ZNF563, SPATS1, ZFYVE26, LZTS1, OSMR, SLC9A4, TGDS,
OR51A7, NCKAP1, ZAR1L, ADAMTS18, CEP70, ACSS3, SPG11, TNC, CNTNAP1, NCKAP1L, CDC20B, LIPF, TLE1, MCF2, VSTM4, ITGAX, NEB, OR10A6, ISOC1, BIN1, LYSMD2, OR52J3, SLC38A1, GPR52, CNKSR1,
ZBTB17, UTRN, ABCC11, VPS13C, SORBS2, DAGLB, MTM1, PTH2R, OR4C16, RBM6, KALRN, ZNF700, CDH6, SI, PSG3, ADH6, SAFB, OR4L1, VSTM2L, ZMYND12, ME3, ADAM18, CYTH1, APCS, CLDN6,
DDX31, GUCY2F, FANCA, RIMS2, MFRP, UBE4A, ZNF213, TMTC4, DYNC1I1, SYTL3, TMEM61, MASTL, SPINT1, UBASH3B, PKD1, ZNF623, DEFB125, FSD1, SCAND3, EPHA6, ERBB2, ADGRE1, UNC80, OCM2, ZFPM2,
MYH6, MYO9B, VCAN, OR2T2, LRRD1, DOCK2, LAMB2, CLCA1, GPI, NDNF, FMO6P, ZDHHC8, GALNT17, FHAD1, TRPC5, NUTM2A, CYP2B6, PARS2, CLEC4F, LPAR1, FILIP1, CDSN, AGFG2, GLP2R, ANKRD10,
HHLA2, DOP1B, ROBO2, ITGAD, ZNF454, ADAM7, HBG1, RET, CES2, SLF1, MYO5B, PDE11A, LRP2, OR4D5, REXO1, KLF17, SCN5A, PDSS2, PCDH15, CYRIA, RIN2, CD1C, ZNF251, USP11, TENM2,
FCAR, FREM1, DUOX1, MUC17, KLHDC3, AGPAT4, FCN3, MYH8, PTPN22, USF1, ZNF385D, SPIC, ZNF81, NUMBL, OR4N5, TECTA, IFT80, ZMYM4, LAPTM4A, CUL9, OR2C1, MYCN, ZNF175, MCHR1, MYO7A,
KRT33A, SPRYD3, PCDHB4, CDH7, GEMIN5, UNC13C, ZC3H12B, SRGAP3, CEP112, FBN1, FCER2, ATP2B3, TSPOAP1, PKD1L2, TPH2, MKX, ANKRD7, ZFHX4, PCDHB1, ZNF827, SHD, FAM110A, HRAS, SH2D1A, KRT86,
OR14I1, GUCY1B1, LOXHD1, FGF9, ZNF157, TENM4, SLC40A1, CATSPER3, CFAP46, NEUROD6, PRDM11, LIN28B, ADAMTS6, RAB11B, CFAP57, SH3RF2, WDR59, TRPV3, CD163, STAC2, ACSM5, KCNH6, ADGRV1, DAGLA, FUT1,
BAP1, FKBP6, OR7G2, TBC1D22A, SV2C, STX19, SLC26A3, ITGAL, SIGLEC1, SMARCA1, SCNN1B, RELN, AOC3, DGAT2L6, TIMM10B, DLG4, VWF, ADGB, FER1L6, PIN4, LRRC15, MED25, APOOL, NAALAD2, PPRC1,
FAM170A, BMP10, DLL4, ABI2, FREM2, SMC1A, CRACR2A, NUP85, EFS, SERPINA9, LMTK2, DLG5, B3GNT5, ZBP1, PARN, SLCO1B7, CENPL, OR4C5, CCDC110, PLCB3, ZNF510, RAB22A, PCDHB5, RASAL3, DCAF12L2,
SYCP1, FAM78B, CMYA5, CASZ1, DOCK1, SLC15A2, MLST8, ZNF283, SLC12A8, MAGEA11, C6, KSR2, ARHGEF4, SERPINA3, ANGPTL7, SLC36A1, PDE1C, CNTROB, RFPL4A, STARD13, APOF, PTHLH, TBC1D10B, MYO18B, MCMBP,
VBP1, HMGB4, LRRC37A3, SEMA4A, HCRTR2, ELK1, PTPN14, DNAH17, TRAP1, LAD1, PDE4DIP, PTPRU, DEFB119, NT5C1B, OR2B6, CLEC14A, PCDHB2, PKD1L1, GOLGA8A, FYB1, TNRC6C, PPP1R12B, H3C10, SLC7A3, VPS13D,
HGF, ARID2, EBF2, SLC16A9, NMUR2, SNAPC4, GRIN2A, NXF5, SV2B, HADHA, SYT3, DMBT1, ZNF180, MUC12, MAGI2, MYO1A, NPR2, IL31RA, PPFIA3, FREM3, CCDC39, NXPH1, URB2, KCNT1, FRMPD2,
RPL3L, COASY, CWF19L2, WWP1, POU2AF1, IPO7, SLC5A2, CDH4, SLC4A10, C1QTNF2, FAM47A, PLAAT2, UBE2U, HR, NLRP7, ARMC3, ZDHHC21, USP2, NLRP4, ZNF420, ADGRA1, FTO, PLK1, IQCH, RASL11A,
PPFIBP2, MAP4K4, MYT1, ANKRD29, IPO11, RDH13, NDRG3, ECE1, NLRP13, ARHGEF18, KPTN, OR2AK2, UGT3A1, OR8K1, TLL1, POU2F3, ZPBP, NLGN4X, CPVL, EPS15L1, DAB2IP, PHF8, AGR2, BFSP1, TAB3,
KIAA1217, ZNF214, NTN4, VIM, MUC16, PCSK5, UMOD, SYNDIG1L, HTR1A, SNCAIP, PKHD1, TDRD5, SIPA1L1, SUSD3, TARBP1, EPOR, ARSF, SMG1, SLC11A2, C8B, FCGBP, CD53, DRD1, CRNKL1, CEP250,
KPNB1, FLACC1, KCNK2, SLC28A1, SVEP1, C2, BAHD1, XKRX, THSD7B, GOT1L1, CCDC74A, SLC4A3, SERPIND1, HSD11B2, MAPKBP1, ASGR2, LOXL1, MTHFR, ZNF16, IRAG1, NALF1, ABI3BP, EPHA8, AMFR, AKAP8L,
CCDC150, ESPL1, HOMER2, TTC22, ARHGAP20, TEX15, USP43, PCDHA5, FHIP2A, SPAG17, SYT11, DNAH5, GABRE, ANKRD30A, MEFV, NME7, DDX50, IGSF10, GUCA2A, SPMAP2, ZNF234, GAPT, MLH1, GPR85, B4GALNT2,
UBE2Q2, WDR87, ARHGAP29, STIM1, HDAC9, SIRT3, ZP3, ANK1, KIAA1671, ZNF12, BRIP1, CHPF2, PID1, PTPRT, GABRQ, CSMD2, ZNF257, HS3ST2, OR8D4, FRMD1, GPR83, SEMA4D, HOOK2, OR5A2, EVPL,
LRRC14B, OTOP2, ZNF559, SOX6, CLIC2, SYNE1, ANXA11, PRDX5, WNT9B, TUT7, PROX1, DSG2, PARD3, CLASRP, ZP1, NXNL1, BTBD8, MMUT, TMEM97, SLCO5A1, ZFP64, GYS2, KLHL5, CYP2C19, DNAH11,
ZNF594, SLC45A1, CCDC13, CNTN5, TEN1, CADM2, ARHGEF38, GRM4, KRT76, ZNF729, BABAM2, DNAH9, OR4N4, OTOGL, KRT84, CCDC91, SCP2, ITGA8, TAS2R31, VCX2, AMIGO2, GOLGA8B, FAM135A, PELP1, LILRB2,
CLCN5, HYDIN, PDE6B, ACTBL2, GCNT2P1, CYP1A2, ANKRD28, LRRN1, SLC10A3, CARMIL2, FTMT, HAO1, ZNF419, PLEKHG2, TASP1, OTOP3, MAP7D3, NF1, CACNG1, RRM1, DCBLD1, CLMN, NUTM2D, TMC5, ZNF558,
DNAH10, CFTR, NUAK1, SPTA1, RBM41, UGT2A3, GK2, SPON1, TRPV6, ADAMTS20, FAM47E, BANK1, BRWD3, SFRP1, EPB41L3, IGFN1, MSMO1, AGXT2, PNLIPRP1, MAP3K5, IRAG2, TMEM109, SPRR2B, GRINA, WDR7,
GNRHR, EMILIN2, MTMR1, CD209, WDR49, POLRMT, TNFSF4, CDH26, CAPN8, TRPC7, ZNF440, LOC541473, AKNAD1, ADGRG4, DENND1B, KIF11, LTBP1, SDR42E1, GRID2, UNC13D, RASA2, ELMO1, GYG2, SLC14A2, SGSM2,
OR11H12, RBBP6, TUBA1B, TEX13A, ICA1, B3GAT3, MRM1, CD300LD, TLN1, RFT1, FAM47C, BRCA2, POTED, ZNF653, EPPK1, F2RL3, TTLL6, NCAM1, CCDC144CP, RNMT, ASTN1, CACHD1, PPP1R9A, USP36, CDH13,
CES3, MEOX1, HLTF, MERTK, RP1, HS6ST2, PPFIBP1, SYNPO2, STAC, NTM, VRTN, HEPHL1, THOC2, TTN, SORCS3, MORN1, PLCB4, PLXNA4, IDUA, TCAF1, UNC13A, LILRB5, TRERF1, CDH2, LRRC14,
MED1, BARX2, NPNT, MST1R, TRIML1, CYP24A1, KCND1, KIR3DL2, PCNX2, ALMS1, ARFGEF1, F8, CSDE1, PRUNE2, MYH1, FLNB, TAT, SLC4A11, BMS1, KMT2D, COL5A1, MYH15, LCA10, ASXL3, LMAN1,
CNGB1, PLXDC2, TDRD1, SLC28A3, DNAAF5, RYR1, NRAS, COL14A1, ADCY10, ABCG8, CDC45, CUBN, MAP2K5, SPRED2, ZNF285, TTLL8, NTRK1, TUBGCP2, SPANXN1, TSPYL6, TNXB, RNF19A, P2RX4, CCL26, ACSL6,
EPB41L1, CNOT12, MYB, KIF3C, PRKN, APOB, BAHCC1, KDELR3, GJB4, CCDC141, MOB3A, ISM2, ST18, MEP1B, SF1, INSR, SOS2, DPP6, IGSF9B, ACADVL, BCAN, CD163L1, ATAD2, CACNA1C, RAB11FIP1,
HEXD, KIR3DL3, DNAH6, NONO, DLEC1, DYSF, PKN1, FBN3, BTBD10, PPP1R3A, CSF3R, CYP4A22, DCDC1, DDR1, SPOCD1, CORIN, NID2, ADGRB3, ZNF565, ZNF404, DDX59, NUP155, CPA3, PLEKHD1, PYGB,
UBXN1, LRRN2, FSD2, OPTN, PREX1, IL5RA, ORC4, TM6SF2, NLRC5, METTL4, ADAMTS2, DIAPH2, ZNF630, TAPBPL, BSN, NAP1L2, SYCP2L, TEKT5, TENM1, ZNF711, TTLL4, CDC42BPG, PLCB2, TXNDC9, SLC7A1,
ZNF610, RMND5B, ARR3, MXRA5, ANKK1, MYH3, CDHR2, IGHMBP2, RUSC2, OR6M1, FSIP2, GNL3L, ZNF676, BTK, ADAMTS7, OR2G6, COBL, USP34, SPTBN2, TRIM39, SAG, ATF7, DLG2, LGR5, PAPPA,
ZBTB7C, PALM2AKAP2, SIRPG, ADAR, CEP295, ZNF107, TMEM120B, TNK2, ZNF341, RNF220, PPP2R3A, UGT1A8, KIFAP3, ZNF333, IQGAP1, CYP4V2, MYORG, CDH8, SELP, MED12L, CDK18, JCAD, TMPRSS11B, ASGR1, GPR37,
CCDC38, C8A, DENND4A, XKR5, WNK2, DLX4, PEAR1, PTGFR, VIT, PRKACA, CDHR1, BRWD1, NUP214, SNTG2, KRT25, OR1J4, SPOCK1, PXDN, CR1, SIGLEC12, KDM4C, GFM1, DZIP1, IQCF1, CDC37,
NXPE3, GCOM1, DNAJC10, MYH2, LONRF2, ZW10, MPPED1, TRPM6, RAVER2, MTFR2, PDE2A, SNCG, ELOA3DP, ITFG2, SYNCRIP, FRY, OR10H3, TTC21B, SDR16C5, RYR3, RBM10, CEMIP2, SLC22A14, TAFA2, CYP1A1,
SPEG, NKAPL, OXTR, SPHKAP, DCAF8L1, ZSWIM5, RAB3C, DNAJC6, CUX1, OR51B2, MYOM2, ASAP3, NSD2, TAF15, CACNA1H, CSMD3, NUDT17, PRKAG1, KRT78, SLC36A3, CRX, APLF, XPC, XIRP1, GCNA,
OR6K3, PPP4R1, RGS6, KIAA1210, PCDHA4, RB1CC1, COL6A5, ZKSCAN5, AMPD1

Set: MEL-JUSO
Human melanoma, established from the primary tumor of a 58-year-old woman with melanoma in 1977. (BRENDA Tissue and Enzyme Source Ontology, BTO_0001588)
